GO term: cytochrome c metabolic process
Species: Rattus norvegicus
Database: Gene Ontology annotations
Description: The chemical reactions and pathways involving cytochrome c.
Identifier: GO:1903606
Synonyms: cytochrome c metabolism
Parent terms: is a cytochrome metabolic process
Child terms with annotated genes: cytochrome c biosynthetic process (1)
Aspect: biological process
Evidence codes: ISO sequence orthology

Genes annotated directly (1):
- Ambp (alpha-1-microglobulin/bikunin precursor): involved in, ISO

Further genes annotated to more specific terms (1):
Hccs
